# metencephalon mantle layer

Organism: Mus musculus
Source: Alliance of Genome Resources curated wild-type expression
Aspect: anatomical structure

Genes expressed here (3):
- Foxd4 (forkhead box D4): (TS19, RNA in situ) PMID:8530406
- Kirrel2 (kirre like nephrin family adhesion molecule 2): (TS20, immunohistochemistry) PMID:15927725
- Sox13 (SRY (sex determining region Y)-box 13): (TS20, immunohistochemistry) PMID:15896852

Further genes annotated to more specific terms (5):
Dbh Hspa8 Phox2a Rnf220 Zc4h2

Identifier: EMAPA:36715
Parent terms: is a hindbrain mantle layer; part of metencephalon lateral wall
Child terms with annotated genes: metencephalon alar plate mantle layer (1); metencephalon basal plate mantle layer (4)
